positive regulation of immature T cell proliferation in thymus
Sus scrofa, Gene Ontology annotations

Any process that activates or increases the frequency, rate or extent of immature T cell proliferation in the thymus.

Identifier: GO:0033092
Synonyms: positive regulation of thymic T cell proliferation; positive regulation of thymocyte cell proliferation; positive regulation of thymocyte proliferation
Parent terms: is a regulation of immature T cell proliferation in thymus; is a positive regulation of immature T cell proliferation
Regulates: positively regulates immature T cell proliferation in thymus
Aspect: biological process
Evidence codes: IBA biological aspect of ancestor; IEA electronic annotation

Genes annotated directly (1):
- SHH (sonic hedgehog signaling molecule): involved in, IEA

Genes annotated directly: involved in, IBA (4):
- IL1B (interleukin 1 beta)
- LOC110255300
- LOC110258578
- IL1A (interleukin 1 alpha)
